B cell, Ovarian cortex, Ovarian Cancer
Homo sapiens, CellMarker 2.0

Cell Ontology: CL:0000236
Papers: Single-cell transcriptomes reveal heterogeneity of high-grade serous ovarian carcinoma. Clinical and translational medicine 2021 (PMID 34459128)
Tissue: Ovarian cortex
Condition: Ovarian Cancer

Marker genes (3):
- MS4A1 (membrane spanning 4-domains A1): review (PMID 34459128)
- CD79A (CD79a molecule): review (PMID 34459128)
- BANK1 (B cell scaffold protein with ankyrin repeats 1): review (PMID 34459128)
